# UDP-N-acetylgalactosamine metabolic process

Organism: Macaca mulatta
Source: Gene Ontology annotations
Aspect: biological process
Evidence codes: IEA electronic annotation

The chemical reactions and pathways involving UDP-N-acetylgalactosamine, a substance composed of N-acetylgalactosamine, a common structural unit of oligosaccharides, in glycosidic linkage with uridine diphosphate.

Genes annotated directly (3):
- B4GALNT2 (beta-1,4-N-acetyl-galactosaminyltransferase 2): involved in, IEA
- CSGALNACT1 (chondroitin sulfate N-acetylgalactosaminyltransferase 1): involved in, IEA
- EXTL2 (exostosin like glycosyltransferase 2): involved in, IEA

Identifier: GO:0019276
Synonyms: UDP-N-acetylgalactosamine metabolism
Parent terms: is a amino sugar metabolic process; is a nucleotide-sugar metabolic process
